# Caspase activation via extrinsic apoptotic signalling pathway

Organism: Homo sapiens
Source: miEAA, miRPathDB Reactome mature

microRNAs (6):
hsa-miR-146a-5p, hsa-miR-34a-5p, hsa-miR-3152-5p, hsa-miR-376c-3p, hsa-miR-21-5p, hsa-miR-92a-1-5p
